Phenotype: myofibril
Species: Drosophila melanogaster
Database: FlyBase phenotype annotations (phenotypic class, or the anatomical structure affected)

Genes whose perturbation gives this phenotype (27):
- park (parkin): park<1> PMID:16672980
- sals (sarcomere length short): sals<f07849> PMID:18061565
- bru1 (bruno 1): bru1<M2> PMID:34996845; bru1<M1> (adult stage) PMID:30818081
- CIA30 (Complex I intermediate-associated protein, 30 kDa): NdufAF1<ex80> PMID:23226344
- DAAM (Dishevelled Associated Activator of Morphogenesis): DAAM<Ex1> PMID:24586196
- wupA (wings up A): wupA<hdp-5> PMID:1908472; wupA<hdp-5> PMID:6811687; wupA<hdp-4> PMID:1908472; 2 more
- fldA (flight defective A at 46C): fldA<1>
- Mhc (Myosin heavy chain): Mhc<5> (adult stage) PMID:18045988; Mhc<5> PMID:18820447; Mhc<21> PMID:8056306; 9 more
- CanB2 (Calcineurin B2): CanB2<EP774> PMID:16297904
- Dys (Dystrophin): Dys<det-1> PMID:23154413
- Prm (Paramyosin): Prm<1> PMID:12642615
- Pkcdelta (Protein kinase C delta): Pkcδ<e04408> PMID:32753389
- fliI (flightless I): fliI<3> PMID:16297904; fliI<5>
- up (upheld): up<2> PMID:2124273; up<2> PMID:6811687; up<3> PMID:6811687; 2 more
- unc-45 (uncoordinated 45): unc-45<EY03034-33> PMID:21285246
- vtw (vertical wings): vtw<2> PMID:6811687
- Zasp52 (Z band alternatively spliced PDZ-motif protein 52): Zasp52<Δ> PMID:18166658
- flw (flapwing): flw<3> PMID:6811687; flw<2> PMID:6811687; flw<4> PMID:6811687; 1 more
- Pink1 (PTEN-induced putative kinase 1): Pink1<B9> PMID:16672980; Pink1<unspecified> PMID:16672981
- Tm2 (Tropomyosin 2): Tm2<3> PMID:2986850
- Lasp (lasp): Lasp<1> PMID:25113030
- fliF (flightless F): fliF<2> PMID:6811687
- Act88F (Actin 88F): Act88F<G301D> PMID:8759316; Act88F<5> PMID:8759316; Act88F<R95C> PMID:8759316; 26 more
- sls (sallimus): sls<B173> PMID:10934048; sls<C872> PMID:10934048; sls<j1D7> PMID:10934048
- Actn (alpha actinin): Actn<9> PMID:9919356
- Obsc (Obscurin): Obsc<EY15484> (adult stage) PMID:22467859
- Zasp67 (Z band alternatively spliced PDZ-motif protein 67): Zasp67<CRISPR> (adult stage, progressive) PMID:31123042
